primary autosomal dominant microcephaly 18
Xenopus tropicalis, Alliance of Genome Resources disease annotations

A primary microcephaly that has material basis in heterozygous mutation in the WDFY3 gene on chromosome 4q21.

Identifier: DOID:0070295
Synonyms: MCPH18; WDFY3-related disorder
Parent terms: is a autosomal dominant primary microcephaly
Evidence codes: IEA electronic annotation

Associated genes (2):
- wdfy3 (WD repeat and FYVE domain containing 3): implicated via orthology, IEA based on WDFY3 (Hsa), bchs (Dme)
- wdfy4 (WDFY family member 4): implicated via orthology, IEA based on bchs (Dme)
